Gene list: TAF3
Species: Homo sapiens
Database: Harmonizome dataset Pathway Commons Protein-Protein Interactions
Description: TAF3 RNA polymerase II, TATA box binding protein (TBP)-associated factor, 140kDa. The highly conserved RNA polymerase II transcription factor TFIID (see TAF1; MIM 313650) comprises the TATA box-binding protein (TBP; MIM 600075) and a set of TBP-associated factors (TAFs), including TAF3. TAFs contribute to promoter recognition and selectivity and act as antiapoptotic factors (Gangloff et al., 2001 [PubMed 11438666]).[supplied by OMIM, May 2009] (NCBI Entrez Gene Database, 83860)
Link: http://www.ncbi.nlm.nih.gov/gene/83860
Set type: interacting protein
Association: protein-protein associations from low-throughput or high-throughput protein-protein interaction data
Measurement: association by data aggregation

Genes (64):
AFF1, BPTF, CCNT1, CCNT2, CDK19, CDK8, CDK9, CHD1, CTCF, EAF1, EAF2, ELL, ELL2, ELL3, H3-3A, H3-4, H4C6, ING1, ING2, KAT2A, KDM5A, KHDRBS2, KPNA2, KPNB1, MED1,
MED10, MED12, MED13L, MED14, MED16, MED17, MED20, MED21, MED23, MED25, MED26, MED27, MED4, MED8, NPM1, PHF8, POLR2A, POLR2E, SAP130, SMAD2, TAF1, TAF10, TAF11, TAF12, TAF13,
TAF15, TAF1B, TAF2, TAF4, TAF4B, TAF5, TAF6, TAF7, TAF8, TAF9, TAF9B, TBP, TBPL2, UHRF2
